Organism: Macaca mulatta
Source: Gene Ontology annotations
Aspect: biological process
Evidence codes: IBA biological aspect of ancestor; IEA electronic annotation

Genes annotated directly (2):
- CLEC7A (C-type lectin domain containing 7A): involved in, IBA
- TNFRSF14 (TNF receptor superfamily member 14): involved in, IBA

Genes annotated directly: involved in, IEA (14):
F2RL1, FFAR2, HK1, INAVA, IRF5, KIT, LACC1, LAPTM5, LOC708732, NOD2, SCIMP, SPHK2, TRIM6, WNT5A

Further genes annotated to more specific terms (32):
DENND1B TBX21 FZD5 IL4 DHX36 TICAM1 B2M CD81 CD226 TRAF6 MALT1 MAMU-E NLRP3 IL1B CD74 SIRT1 TRAF2 PRKCZ CD160 CD7 CLNK RSAD2 DDX21 IL18 MAMU-F
PLCG2 SEMA7A NR4A3 IL1R1 DDX1 MAP3K7 IL18R1

GO term: positive regulation of cytokine production involved in immune response
Any process that activates or increases the frequency, rate, or extent of cytokine production that contributes to an immune response.
Identifier: GO:0002720
Parent terms: is a positive regulation of cytokine production; is a positive regulation of production of molecular mediator of immune response; is a regulation of cytokine production involved in immune response
Regulates: positively regulates cytokine production involved in immune response
Child terms with annotated genes: positive regulation of T cell cytokine production (18); positive regulation of natural killer cell cytokine production (5); positive regulation of dendritic cell cytokine production (7); positive regulation of myeloid leukocyte cytokine production involved in immune response (11)
